Gene list: nadsyn1
Species: Homo sapiens
Database: Harmonizome dataset GeneRIF Biological Term Annotations
Description: NAD synthetase 1. Nicotinamide adenine dinucleotide (NAD) is a coenzyme in metabolic redox reactions, a precursor for several cell signaling molecules, and a substrate for protein posttranslational modifications. NAD synthetase (EC 6.3.5.1) catalyzes the final step in the biosynthesis of NAD from nicotinic acid adenine dinucleotide (NaAD).[supplied by OMIM, Apr 2004] (NCBI Entrez Gene Database, 55191)
Set type: biological term
Association: gene-biological term associations from literature-supported statements describing functions of genes
Measurement: association by literature curation

Genes (3):
GC, NADSYN1, VDR
